Organism: Homo sapiens
Source: Enrichr library Enrichr Users Contributed Lists 2020
Set type: gene lists contributed by users
Resource: https://maayanlab.cloud/Enrichr

Genes (1039):
TRIM42, TTC13, HEBP2, PLEKHG6, TMEM253, TIMM10, MRPL2, UBTFL1, KRTAP27-1, STPG2, SAMD5, RAP2C, TMED9, COX6C, ZSWIM2, CDR1, TTC33, MRPL55, TPSG1, THAP4, SMIM10, UVSSA, WDFY2, ANKRD34B, TRIML1,
POLR2K, SAMD1, H2AC19, TRAPPC5, ZSCAN25, MT4, SLC35G3, ANKRD40, OGFOD2, TMEM80, SFTA2, BUD31, POLR2J3, DMRTC1B, LBHD1, ZBTB3, ATP6V1E2, CCDC61, PRIM2, TMEM53, LRRC47, TSR3, SMIM41, H2AC18, MRPL13,
MYOCOS, PHAX, SMIM12, SAMD10, NKX2-4, NELFCD, AOC2, CNTLN, TXNDC16, NDUFC1, TMA7, NUP43, MRPS17, MRPL53, NDUFB1, CCDC102A, PRELID3A, GRAMD1A, PRR19, ELOB, TMEM239, TXNDC9, TMEM184A, RPL8, FAM181A,
HIGD1C, MEX3D, PLPPR3, MRPL15, MRPL4, KCTD4, SSMEM1, RMDN1, SVBP, IMP4, HAUS8, PRELID3B, MTX3, ZCWPW2, C2CD4D, TMEM223, SMIM40, GNG10, PRPSAP1, TSSC4, MAGEA9B, LEMD1, CYB561D1, TRMT10C, HAUS1,
H3C15, RDM1, H3C14, COMMD7, TTC9B, LZIC, FER1L6, RPL36AL, PUSL1, SLC35G4, TSTD3P, LY6G5B, H4C8, CEBPZOS, XRRA1, SH2D6, TMED7-TICAM2, CMSS1, CENPW, FAM43B, TMEM210, MRPL32, ZXDC, MAGEA3, ANKAR,
PLEKHA4, TEX50, IQCM, TCEANC, FAM174A, ITPRIPL2, INTS14, TMEM126B, CCDC89, CMC2, CYP2W1, CTXN2, SLC35E4, RANBP6, PCDHB2, LAD1, MRPS15, TRIM11, EBPL, PUM3, VSTM2B, RPL37A, TTC24, FAM186A, TMEM184C,
PDRG1, CIMIP4, MYCBPAP, NDUFB2, RD3L, SPMIP10, CCDC71, MNMIP1, TAF5L, RTL9, PSMG2, CCDC188, H3C13, IQCC, PRR36, KRTAP11-1, PRRC1, NUDT16L1, LRRC24, KRTDAP, TLCD3A, H4C1, KLHDC9, RAB7B, LSM5,
ERFL, ANKRD37, IQANK1, MYCBP, NECAB3, FAM25A, CASTOR3P, CPXCR1, HEATR4, CDPF1, ATP23, EME2, SMIM24, CCDC175, TIGD4, RALYL, TTI1, H4C12, PCDHB1, PPP1R36, TMEM268, TCP1, TLE7, CWF19L2, LRRC66,
CCDC177, COL28A1, TMEM52B, TMEM35B, DIS3L, GANC, TIMM21, ST6GALNAC6, FSD1, SMIM13, SP100, CCSER2, ITIH2, NMD3, RPF2, NT5C3B, AGMAT, FHAD1, COPS9, KLHDC8A, SNX11, TMPRSS7, H4C16, SNX24, SNU13,
RRP36, FAM220BP, ZAR1L, FAM240A, MRPL36, ITIH3, ETV3L, SNRPD1, SF3A2, AK6, AP5B1, RNF182, SLC25A34, LKAAEAR1, CFAP97D2, ARMH1, PERM1, CFAP99, CDCA4, CAPNS2, SLC25A51, LENEP, POLR2C, TIMM8B, TMEM143,
LRRC58, TM6SF1, DUS1L, NOP16, RASL11A, CFAP73, NOL11, PRR22, SOWAHC, ANKRD39, KCTD18, SEC22A, CCDC158, CCDC157, GTF3C3, PCED1B, N4BP2L2, SREK1IP1, AAMDC, RPAP1, ELOC, GDPGP1, ACTRT1, DYDC1, SFT2D3,
A1BG, RNF122, MRPL48, RSRP1, GALNT7, SMIM34, PRRT4, HACD4, CCDC182, PHLDB3, KRT222, KRTAP16-1, NCCRP1, PSMB6, WDR5B, LRRC18, CALHM4, IQCF6, MRPS26, TMEM269, EPOP, EIF1AY, TTC3, CTRL, S100PBP,
DENND2A, B4GALT4, ANKRD60, CTXN3, MOSMO, KRR1, HYKK, PNMA5, CCDC92B, NDUFAF4, H2AC21, SLC35G6, MAGEA8, MICOS10, NIPAL1, FAM78A, MAGEA4, NUP160, PCDHGB4, NXPE3, TMEM39B, FAM25G, LYRM2, PSMG4, SH3BGRL,
ANKRA2, CEP112, SRFBP1, PIGBOS1, CAAP1, MCTS2, TMEM242, B3GNT8, TPD52, PCDHA4, H4C14, TSPAN6, SRM, COX8C, KRTAP3-1, LRRC28, NRIP3, MLF2, NOL7, UBTFL6, SRP19, CENPN, LACTBL1, MBLAC1, SERPINB7,
UBXN11, DNAJC4, H2AJ, SMIM5, SLC10A5, CCDC81, NUP62CL, ATP6V1G3, OVOL3, SBK3, WDR86, TEX52, SMIM15, SEC22C, SMIM14, MRPL21, TMEM95, RCBTB2, B3GNT9, RPL37AP8, CMC4, PRXL2C, EIF1AX, MSL2, SPACDR,
MVB12B, TRIR, HHLA1, MTRES1, EEF1AKMT4, MAP6D1, HAGHL, UGT3A2, PIP5KL1, ARMCX2, PLA2G12A, TMEM156, COX5A, TMEM221, FAM89A, FDPS, MOCS3, H4C6, TSNAX, SELENOH, TEX48, CPNE9, TTC16, TMED4, CFAP20DC,
CPNE4, S100Z, MRPL30, CCDC194, PCDHA9, DNAJC25, CLDND1, BUD13, SLC22A7, RPL36A, RANBP3L, PSRC1, WDR38, CC2D2B, MAGEA6, ZBTB6, PPP1R18, PRR18, LMNTD2, LRRC40, MRPL50, PCDHGA12, LRRC75B, SLC7A4, TRIL,
PLAC8L1, TMA16, KRT39, BPIFB6, TMEM150A, ZBTB22, CCDC82, GLB1L, ZSCAN22, SNUPN, CATSPERH, NIPAL2, CENPK, CCDC138, ERICH5, RPS2, KANK3, RPRM, H4C15, FAM178B, GPRIN2, ANKRD33, TRMT6, SMIM38, PRRG1,
DIRAS1, HES6, NWD1, HS3ST4, SFT2D1, SERPINB11, DNAJC25-GNG10, ARFGAP1, FCF1, PSMG3, RASEF, TOMM7, NUDT17, POM121L12, SLC67A2, MRPS28, H4C13, FAM24B, PRPS1L1, TIGD2, TLCD1, RRP12, LRRC25, DMWD, GTF2A1L,
OOSP1, MRPS6, ZKSCAN4, KRTAP24-1, MRPL39, TMA7B, TBC1D17, RNF166, MRPL45, NCLN, TLNRD1, TSGA10IP, SEMA4F, CCDC169, GLTPD2, PLEKHB2, NAIF1, NPEPL1, FAM174C, RPL14, BEND5, ENTHD1, ADO, GLT6D1, MAP3K19,
BPIFB2, RBMX2, WBP4, RBM46, SHLD3, TEKTL1, CCDC54, ACP7, TMED8, MAP10, PTGES3L, LRRC75A, SMIM31, SNN, TRAPPC3L, TAF6L, ZDHHC6, TXNDC8, SNRNP25, ABHD18, KHNYN, OST4, RFESD, PDCL3, CCDC142,
MAGEA10, RADX, TOR1AIP2, PYM1, PTRHD1, TFIP11, H4C5, CCDC152, HINT3, ZSCAN26, SMIM10L2B, IFITM10, STUM, DYNLT3, SMIM7, THTPA, MCEMP1, RFC4, PBX4, RHOV, RPS13, MAGEA11, EFCAB10, ANKRD46, FAM220A,
STPG1, PET117, NUDT8, H4C4, TMEM120A, KCNRG, SUN3, LY6H, METTL9, PLEKHH3, CHTF8, MS4A18, GTF2F2, TTLL2, LCMT2, GIMD1, PPP1R7, MRPL57, H4C11, SNRPF, STKLD1, ST7L, UTP3, CCDC112, TTC22,
FBXO48, MAIP1, FAM174B, ANKRD63, CMC1, SPEM2, TMED7, PROCA1, RPL23A, TCF24, CCDC185, TMEM191B, SPIN4, DMRTC1, TEX26, DEPDC1B, KRT84, MRPS14, NPS, ZFP37, ADAMDEC1, AJM1, WDCP, RAB44, RUSF1,
IRGQ, IGSF23, ZNRF4, COQ10A, CCDC71L, RBM42, LDLRAD2, SMIM22, SLC25A53, ARMH2, NHLRC4, SCRT2, RASGEF1C, CFAP221, ZFP41, LHPP, EXOSC6, GPATCH11, SMLR1, ARHGEF39, ARL11, RTKN, MRPL34, YJEFN3, PCDHA11,
CTXN1, ST8SIA5, ARMCX5, PCDHA6, LNP1, PCDHGC5, SAT2, C2, PGGHG, WFDC9, CEACAM20, ZSCAN30, CCDC187, LTO1, CCDC27, VMO1, ANKRD49, DNAJB8, ACBD4, PCDHA5, PFN3, ERICH4, ASPHD2, FAM229B, TBL3,
GSG1L2, DRC11L, UAP1L1, MCRIP2, TEX46, POM121L2, UTP11, MRPS24, TGM7, CYLC2, CCDC32, LENG9, ANKDD1B, PWWP3B, SMIM10L2A, KLHL36, AKNAD1, CCNJL, HROB, ACRV1, LMOD1, ZKSCAN3, ZMYND12, ZBTB8A, URB2,
BRD3OS, AUNIP, XPNPEP2, CRYBG2, ST8SIA3, ZFP3, LETM2, LRP11, LY6L, RBIS, TENT5B, LCE6A, FAM25C, SERTM1, NAALADL1, FAAP24, AMER3, TMBIM4, TMEM167B, CCER2, EVI2A, SLC22A13, PSTK, PRR32, SMIM18,
EIF3L, BHMT2, SMIM10L1, LIMD2, SAXO2, TMEM82, METTL21A, LRRC63, STN1, SERGEF, RIPOR3, FPGT, TMEM69, CCDC70, RPL34, MRPL1, ANKRD66, KRTAP29-1, RSBN1L, TMCO4, MAGEH1, CCDC190, DQX1, RPLP0, FMO1,
CDR2L, FAM187A, TESMIN, CDADC1, QTGAL, SPMIP1, CIB4, TMEM233, MTMR6, ASB14, SKA1, DEDD2, CFAP77, STPG3, ZSWIM9, MROH8, PHGR1, HEATR5A, HIGD1B, RPLP0P6, RDH14, PGPEP1L, TOGARAM2, ZC3H3, CCNL2,
MISP, LRRC74A, SLC25A45, ASB12, ANKRD61, PLEKHM3, H2AC4, NOB1, EEF1AKMT3, PRR16, DUT, TLCD2, SPMIP7, RBMS2, PLPPR2, TBC1D12, RFPL4B, ANKRD29, NUDCD1, MYO1B, SHKBP1, SNRPA1, TMEM252, CNFN, PPWD1,
POLR2J, PRRG3, ACBD7, HSPA14, SNRNP48, ZCCHC10, PM20D2, MAGEB16, RPL18, FMO4, PNRC1, CISD3, SAYSD1, GNL2, PLPP4, LPCAT4, RTL6, TYW3, ALKAL2, HUS1B, PLSCR4, TBCA, PRSS51, KLHL11, PHYHD1,
MUC13, MRPL27, PROSER3, SIMC1, TSR1, DHX57, IMP3, VPS37C, AMN1, ADAT2, NAPSA, PCDHGC4, CSNK2A2IP, ZBTB49, SMCO3, DERPC, CENPQ, TTC27, PPP1R3E, TMEM220, HNRNPA0, RPL10L, DUS3L, TMEM120B, UGT3A1,
MRPL9, VPS35L, CCER1, THNSL2, NXT1, PLEKHS1, H4C3, ASPDH, LRRD1, LBHD2, H2AC8, SPAG8, RNF187, RPUSD1, LRP2BP, MAP9, GDPD4, QTRT2, RPL30, SPACA5B, CCSER1, ERICH6B, RPL3L, RASL12, KLHL23,
JPT2, SDF4, PCDHA7, LSMEM1, CALML3, FER1L5, FAM171A2, SAMD12, MRPL46, SACK1E, ODR4, ARL6IP4, FOXN2, BNIPL, ESF1, RSPH14, CCIN, TIMM17A, MRPS10, PRR29, CCDC192, RHNO1, JRKL, CREBL2, KLHL28,
GOLPH3L, CCDC9, NECAB1, H4C2, ZCCHC7, LRCH4, MISP3, NAALAD2, EMC1, MPND, NSUN3, PRR30, RABEPK, MRPL16, PRPF4, MYOZ3, LYG2, HIGD1A, TENT5D, NME9, ZFP2, TMEM154, TZMP1, SMTNL2, ATG101,
IGIP, TRPC5OS, PLPPR1, MIER2, PSMB3, RPS15A, TMEM186, FAM228A, TEX44, EML6, EFCAB8, CASTOR2, MVB12A, ZSWIM4, GPHA2, ARMCX6, RMDN2, TJAP1, ACTBL2, SERPINE3, CHST13, RPL7, LMF2, SPACA5, SIAH3,
H2AC20, PTRH1, MAGEA9, TMEM263, MROH2A, LRRC14B, SHD, SPCS2, SMIM19, SDAD1, KYAT3, MSMP, COMMD5, TRAPPC13, GASK1A, H4C9, MIIP, TMEM106A, PPCS, CBY3, TIPIN, TMEM191C, FIGNL2, WFDC13, UMAD1,
POLR3H, MTFR2, UBALD2, SLC25A52, TMEM238, SURF6, LLPH, ECT2L, SPOCD1, HYPK, ARHGEF37, ZKSCAN8, FBLL1, MRPL35, RMI2, TRIM10, LRRC45, SPRR4, LCN15, MROH6, SPATA1, HSCB, CAGE1, TBC1D19, SPINDOC,
POLR2J2, LRCOL1, RRP9, LRRC43, REPS1, ANKMY1, FAM228B, LRRC27, HDHD3, GOT1L1, KCTD8, DRC12, FSCN3, R3HCC1, TMEM236, RBM18, PCDHGA8, CRACR2B, FAM162B, TRIML2, RPF1, LYRM1, NUDT16, CROCC2, MAGEE1,
VPS50, MRPL52, TMEM121, MRPL42, FAM24A, MRPS27, WFDC8, MYH15, SRARP, PCDHA8, LRRC38, KCTD21, FSIP2, MSANTD4, ODAM, PIH1D2, SPSB4, ARHGEF19, POLR3E, RPL37, PRRT3, SMIM9, METAP1, CCDC43, MS4A7,
NSUN6, RPS8, SLC35G5, NICN1, WBP1, SMIM17, OGFRL1, SLC10A6, PPIL4, ATP6V0E2, LRRC9, TMEM128, FAM170B, PRR13

Gene set: NonAssignedGeneSet
